Gene set: mancozeb
Species: Homo sapiens
Database: Harmonizome dataset CTD Gene-Chemical Interactions
Description: A mixture composed from maneb and zineb, which is used as a broad-spectrum contact fungicide. (Chemical Entities of Biological Interest Ontology, CHEBI_52492)
Link: http://ctdbase.org/detail.go?type=chem&acc=C013099
Set type: chemical
Association: gene-chemical associations by manual literature curation
Measurement: association by literature curation

Genes (54):
- BCL2 (BCL2 apoptosis regulator)
- CCND1 (cyclin D1)
- ACHE (acetylcholinesterase (Yt blood group))
- ALB (albumin)
- GSK3B (glycogen synthase kinase 3 beta)
- GOT1 (glutamic-oxaloacetic transaminase 1)
- CASP9 (caspase 9)
- CDC25C (cell division cycle 25C)
- GPT (glutamic--pyruvic transaminase)
- PTK2B (protein tyrosine kinase 2 beta)
- TPI1 (triosephosphate isomerase 1)
- CASP8 (caspase 8)
- APAF1 (apoptotic peptidase activating factor 1)
- SIRT2 (sirtuin 2)
- ANXA2 (annexin A2)
- HDAC6 (histone deacetylase 6)
- PTGS2 (prostaglandin-endoperoxide synthase 2)
- PVALB (parvalbumin)
- RELA (RELA proto-oncogene, NF-kB subunit)
- S100A9 (S100 calcium binding protein A9)
- IL1B (interleukin 1 beta)
- TPO (thyroid peroxidase)
- HDAC3 (histone deacetylase 3)
- CXCL8 (C-X-C motif chemokine ligand 8)
- S100A6 (S100 calcium binding protein A6)
- CAT (catalase)
- CYP1A1 (cytochrome P450 family 1 subfamily A member 1)
- CASP3 (caspase 3)
- KRT6A (keratin 6A)
- CASP7 (caspase 7)
- ODC1 (ornithine decarboxylase 1)
- MAPK3 (mitogen-activated protein kinase 3)
- ALDH2 (aldehyde dehydrogenase 2 family member)
- AR (androgen receptor)
- FAS (Fas cell surface death receptor)
- SOD1 (superoxide dismutase 1)
- ALDH5A1 (aldehyde dehydrogenase 5 family member A1)
- SIRT1 (sirtuin 1)
- IL2 (interleukin 2)
- PRDX2 (peroxiredoxin 2)
- SIRT3 (sirtuin 3)
- MYC (MYC proto-oncogene, bHLH transcription factor)
- IFNG (interferon gamma)
- AKT1 (AKT serine/threonine kinase 1)
- ACTG1 (actin gamma 1)
- KCNQ2 (potassium voltage-gated channel subfamily Q member 2)
- FASLG (Fas ligand)
- HNRNPM (heterogeneous nuclear ribonucleoprotein M)
- BAX (BCL2 associated X, apoptosis regulator)
- TEK (TEK receptor tyrosine kinase)
- DDIT4 (DNA damage inducible transcript 4)
- ELK1 (ETS transcription factor ELK1)
- TNF (tumor necrosis factor)
- MAPK1 (mitogen-activated protein kinase 1)
